# PMC4496176-oncotarget-06-8687-s003.xls-prostate Up-Regulated-03040 Spliceosome 30

Organism: Homo sapiens
Source: Enrichr library Rummagene signatures
Set type: gene sets mined from supplementary tables of open-access papers
Resource: https://rummagene.com/

Labelled up (19):
CCDC6, E2F1, ELK1, FOXF2, GATA4, HIC1, HMX1, MYOD1, MZF1, NANOG, NANOGP1, NANOGP8, RBPJ, RFX1, STAT6, TEF, USP7, YY1, ZIC3

Study: PMC4496176
